EBF3 (EBF transcription factor 3)
Homo sapiens, ChEA3, Enrichr query co-occurrence library

Content: the 300 genes that most often appear with the factor in gene lists submitted for enrichment analysis

Co-occurring genes (298):
EBF1, EBF2, DLEC1, PXDN, DDR2, CXCL12, PDGFRA, PTP4A3, MEIS2, NR2F2, EGR1, FOXC1, MEIS1, COL4A2, ZFHX3, SLIT2, EDNRB, SFRP2, COL4A1, NFIB, ZFHX4, NTRK2, PRDM16, LPAR1, IRX3,
NRP1, DCLK1, RUNX1T1, COL1A1, GAS1, OSER1, SOX11, CYP1B1, NFIA, IGFBP5, COL5A1, AURKB, FOS, SFRP1, IGFBP3, SERPINB8, ZEB2, NR2F1, KIF26B, ENPP2, TENM4, FLRT2, ADAMTS1, SEMA6A, TIMP3,
NELL2, COL3A1, EPAS1, SLIT1, VCAN, CDH11, KLF4, PAPPA, BHLHE40, LOX, SVEP1, WNT5A, TWIST1, PLPP3, ZIC1, TCF7L2, TSPAN18, BCL11A, TSHZ2, MEF2C, HOOK2, AKAP12, DLK1, KIT, SULF1,
TINAGL1, TGFBR3, SIX1, CELF2, ID4, LRIG1, PRRX1, FZD9, EPHA4, EFNA5, DCN, NRN1, ANK1, CXCR4, TSHZ3, EFEMP1, DACH1, AUTS2, STMN2, SPARC, MECOM, MN1, HEY1, TNC, PTN,
ACTA2, LEF1, CAV1, CADM1, COL12A1, ID3, LPL, GJA1, FOXP2, RGMA, CDH13, GFRA1, TGFBI, JAG1, CCN1, ZBTB16, ADAM12, PLPPR3, SERPINE2, ETS1, NCOA3, IRX2, THBS1, DPYSL2, CACNA1A,
CXCL10, CCND1, SEMA6D, RELN, NCAM1, FAT4, TBX3, APCDD1, EGR2, CDH2, IGF1, BMPER, AFF3, PROX1, EPHA3, BNC2, TBX15, EFNB2, MAFB, MFAP4, SULF2, JAM2, HHAT, SHOX2, MSX1,
NTM, ADAMTS2, SOX9, NNAT, ZFPM2, FN1, FBN1, SDK1, KCNMA1, COL15A1, COL5A2, UNC5B, FST, FRZB, OLFML3, NPRL3, TGFB2, CCND2, ZIC2, MEOX2, FBN2, SORCS2, SNAI2, ALDH1A2, MYLK,
PCDH7, SPON1, ACKR3, IGF2, SMOC2, SERPINF1, SOX6, FGFR2, BMP2, TXNIP, MAF, NTN1, PXMP2, SMIM29, PTPRD, TNS1, NPTX2, ADM, PKNOX2, COL14A1, GATA3, PDE2A, CYP26B1, GNG11, ADAMTS5,
RORA, ESRRG, NR4A2, NFIX, HOOK1, DPYSL3, COL6A3, PCDH17, CACNA2D1, PLXNA4, VIM, VWF, BGN, GNG2, KCTD12, CHD6, ROBO1, NUAK1, KDR, IGFBP4, BCL11B, RUNX1, PDE10A, CAVIN2, NAV2,
THBS2, LIFR, PLXNA2, POSTN, INHBB, ADGRL2, SHISA3, MMP2, LDB2, MPPED2, PRICKLE1, CCN2, SLC6A2, GHR, COL1A2, CADPS2, CDKN1C, SMOC1, PCDH18, EMP1, PPARG, GPM6B, KITLG, S1PR1, MLF2,
GRB10, PITX2, FLI1, SPOCK1, FLNC, CXXC1, PDZRN3, HTRA1, SGK1, ALDH1A3, BACH2, PTPRM, PTX3, NAV1, PLAGL1, DUSP6, BMP7, RBMS3, RGS2, CCDC3, RND3, FLT1, FGFR1, GPC3, PCDH9,
MAP1B, POLR2D, LAMA4, MOXD1, DACT1, GPC6, COLEC12, PCDHB16, DUSP12, THBD, CASZ1, LHFPL6, ENC1, NEFL, CLDN11, HOXA5, PLXDC2, INSM1, COL6A2, ANGPT1, PMEPA1, RGS4, LTBP3
